# SW579

Organism: Homo sapiens
Source: Harmonizome dataset CCLE Cell Line Gene Expression Profiles
Set type: cell line
Association: gene-cell line associations by differential expression of gene across cell lines
Measurement: gene expression by microarray

disease: squamous cell carcinoma (Cell Line Ontology, CLO_0009220)

High expression (240):
FBXL18, GADD45GIP1, TMEM119, APCDD1L, PRKACA, FSCN1, PLPPR2, SYDE1, RNF216, ZNF358, CHLSN, GET3, THY1, CHMP6, DPT, WIZ, BGN, WIPI2, PSMG3, SLC14A1, NT5DC2, TRIR, PHETA2, RAD23A, SRP72,
SCFD2, SLC6A9, EXOC1, HTR1F, HIC1, CCN4, WDR83OS, AIMP2, GET4, PAICS, MFAP2, BRD4, ZNF575, FIP1L1, ELOF1, TNFRSF10D, RNASEH2A, DCAF15, TMEM204, KDELR2, ARF4, PRKCSH, ISLR2, PDGFRA, STX10,
FCN2, WDR83, ZFAND2A, SNX8, CEP135, MMP14, ZNF653, TTYH3, COL6A3, INTS15, NRBP1, EMILIN1, CYTL1, CENPB, BRAT1, MAD1L1, INTS1, MRM2, SMG6, TPM4, AP1M1, EIF2AK1, SH3GL1, FZD8, GMPPA,
ZFP64, TMEM165, KCNG1, WNT5B, ACTB, GCDH, SEMA5A, FSCB, STX5, P3H3, AP2S1, HHIP, SEC13, COMMD1, ADAMTS14, BEND6, DNAAF5, TNPO2, COLEC12, ROBO3, ZNF526, FOXC2, TRMT1, CNIH3, CDC42EP1,
SERPINH1, GLT8D2, GNAI2, SNX17, CXCL12, FAM32A, NAGK, COL6A1, NTRK3, TSR3, DUSP15, EHD3, ZNF598, MN1, SNAI1, CHIC2, VEPH1, MMP2, COL1A1, ANPEP, CALR, FARSA, CTSZ, FHL3, TPGS1,
YKT6, TEX261, COLGALT1, TMEM255B, APEX2, SLC10A3, SLC39A7, SGCB, TGFB1, UBTD1, ECSIT, SEC61A1, LOC283731, STEAP1B, FAM20C, LMNA, TWIST2, ZFPL1, CYP27C1, DNASE2, FKBP10, ZC3H7B, LOC100507642, RAC1, SNED1,
FOXG1, PDGFA, DCUN1D4, SH3RF3, HTRA3, LY6K, FAM220A, PCOLCE, TMEM214, AP2A1, FAM43A, ZFPM1, ITGA11, MAP2K2, DACT1, MAP7D1, AP5Z1, DBNL, DPP9, AASDH, ECSCR, FOXL2, KAZALD1, ZNF295-AS1, BABAM1,
TPBG, LTBP2, MGC45800, NKD2, FOXF2, AEBP1, NFIX, PRRX1, MFAP4, EFS, CREB3L1, NGF, CENPT, GLIS1, TAC1, BACE1, MLLT1, C11orf68, NPRL3, RBAK, KDELR1, OLFML3, JOSD2, LRRC15, NUDT1,
SLC1A5, MICAL2, B4GALNT1, ACRV1, CLOCK, ZFYVE28, CC2D1A, SHISAL1, E2F7, IRAK1, COL7A1, TRPV2, ISLR, MORF4L2, LNX1, DOHH, BPGM, DAGLB, SMIM29, MXRA8, GREM1, PTPN21, TSR2, JAM2, KLC2,
KRT37, FANCD2OS, ASPN, COL16A1, LYPD1, ZBTB12, CPXM2, TCEAL8, NFIC, RTL9, C19orf53, NCDN, ARPIN, RPUSD1, EN1

Low expression (213):
H4C7, TXLNG, SMCO3, ZNF154, TRAPPC2, HMGCR, POU5F1P4, IFNE, CETN1, ASZ1, KLHL32, PDK4, IGHV3-7, SMU1, KDM3B, TAB3, PRTN3, CHD1, RASSF3, NPEPPS, BRINP2, LRIT1, UQCC6, TMEM161B, ZBTB8B,
LOC100506258, OFD1, CERS1, ABCC6, DCP2, HUWE1, TNF, MRS2, MCM9, EIF1AX, GPBP1, CERT1, VPREB1, ZFC3H1, ZCCHC10, BASP1-AS1, LOC100506302, SMPD3, LHFPL1, CDRT15L2, ZNF91, MRPS27, SFTPA2, LOC100505784, NFASC,
PHKA2, SYNGR2, ZNF101, GSTA1, GOLT1A, GYPA, OR51I1, LMTK2, MDM2, BTBD8, CCNT1, ZNF721, KLK5, PAIP2, DKFZP586I1420, GRK1, STX17, EPOP, DNASE1L3, KRT27, ANKRD30A, IL3, SETX, STAG3L4, RC3H1,
LOC100507462, DCUN1D2, CAPS2, PCDHA2, OR4N4, BLTP3A, LNX2, KCNQ2, SCAMP1, RSPH4A, CSF2, MIER3, PCMTD2, ZNF468, MS4A12, LILRP2, KRT13, LAT2, ST7-AS2, OR5P3, PIWIL2, LOC100128554, ZNF664, DCAF12L2, ZNF776,
ZNF816, C1QTNF12, PIM2, SUDS3, WDR49, GEMIN8, MOAP1, CNOT6, MAP3K1, PHF6, GFM2, DCLK3, TSPYL6, TMEM41B, ARF2P, DHRS13, INTS6, PABIR2, RAPGEF6, ZNF37BP, ARHGEF7, DNAJC15, ZNF471, BLK, WTAP,
GBA2, FNIP1, EFCC1, BPESC1, ABAT, ADAM7, HECTD4, OR1A1, DAPK2, CFAP70, ADAMTS20, CDK12, EIF2S3, MDM4, CDC42SE2, LOC100507250, HAS3, MAP7D2, FLT4, LRRC7, FGF16, CARS2, ZNF8, HSD11B1, ATP1B2,
CNTN6, H19, UBN2, PRPF39, UBR2, USP9X, LRRC36, TAF5L, SPACA4, ZNF600, MACROH2A1, PAN3, IGLV3-19, FASLG, FAM227B, RNF38, CD2AP, TRAPPC13, RBIS, CCDC198, TOMM20, PGAM2, SMC1A, LOC151174, DNAH11,
ZNF567, CELA1, KDM6A, TBC1D22B, KLK1, MAP3K9, RUNDC1, SLC39A4, LOC400692, FOLR1, SLC4A1, ZNF195, NAA25, MED14, UMODL1, CASTOR3P, CNOT6L, LOC644656, GPR174, ZNF587B, ASPA, PVRIG, CLRN1-AS1, VPS13A, CIBAR1-DT,
GXYLT1, UBE2B, CBX7, SIGIRR, LRTM1, P2RY2, RBM33, FIBCD1, DTHD1, ZNF814, DKK4, RAB9A, ROPN1L
